# carbohydrate transmembrane transport

Organism: Aspergillus nidulans FGSC A4
Source: Gene Ontology annotations
Aspect: biological process
Evidence codes: IDA direct assay; IEA electronic annotation

The process in which a carbohydrate is transported across a membrane.

Genes annotated directly (1):
- ANIA_05860 (hexose transporter mstE): acts upstream of or within, IDA PMID:16418173

Genes annotated directly: involved in, IEA (84):
ANIA_01830, ANIA_03220, ANIA_01889, ANIA_03115, ANIA_06454, ANIA_08394, ANIA_01865, ANIA_02958, ANIA_00501, ANIA_03836, ANIA_08347, ANIA_00938, ANIA_00233, ANIA_02466, ANIA_05263, ANIA_03515, ANIA_05551, ANIA_02814, ANIA_01797, ANIA_09184, ANIA_07667, ANIA_07088, ANIA_04621, ANIA_09295, ANIA_04277,
ANIA_07866, ANIA_03204, fmqE, ANIA_03233, ANIA_06098, ANIA_03990, ANIA_06834, ANIA_06831, ANIA_03498, ANIA_08400, ANIA_09173, ANIA_02544, ANIA_02974, ANIA_05734, ANIA_10891, ANIA_08889, ANIA_07097, ANIA_03357, ANIA_07119, ANIA_02601, ANIA_05050, ANIA_08467, hxt8, ANIA_06923, ANIA_03261,
ANIA_01577, ANIA_06811, ANIA_02665, ANIA_11029, ANIA_02584, ANIA_08112, ANIA_07067, ANIA_02585, ANIA_08084, ANIA_06848, ANIA_08464, ANIA_08737, ANIA_02614, qutD, ANIA_00250, ANIA_05917, ANIA_01276, ANIA_00713, ANIA_05029, ANIA_09169, ANIA_10658, ANIA_03199, ANIA_05104, ANIA_08448, ANIA_01109,
ANIA_08972, ANIA_07344, ANIA_05067, ANIA_04148, ANIA_04630, ANIA_07938, ANIA_05304, ANIA_06805, ANIA_04590

Further genes annotated to more specific terms (8):
ANIA_00830, ANIA_02475, ANIA_02822, ANIA_03915, ANIA_06669, ANIA_07618, erg9, mfsA

Identifier: GO:0034219
Synonyms: carbohydrate membrane transport; transmembrane carbohydrate transport
Parent terms: is a carbohydrate transport; is a transmembrane transport
Child terms with annotated genes: monosaccharide transmembrane transport (4); glycerol transmembrane transport (6)
